microRNA set: ubiquitin-like protein ligase activity (GO:0061659)
Species: Mus musculus
Database: miEAA, GO Annotations indirect mature

microRNAs (5):
- mmu-miR-181a-5p
- mmu-miR-324-3p
- mmu-miR-24-3p
- mmu-miR-124-3p
- mmu-miR-33-5p
